Pathway: Latrepirdine H1-Antihistamine Action
Species: Rattus norvegicus
Database: SMPDB, Enrichment Map gene sets
Identifier: SMP0062623
Note: members projected from human orthologs

Genes (7):
Gnb1, Hrh1, Gnaq, Itpr1, Plcb1, Nfkb1, Prkcb
